Organism: Homo sapiens
Source: ChIP-Atlas target genes
Method: ChIP-seq peaks within 1 kb of the transcription start site, averaged over public experiments; at most 1,000 genes are listed

Genes ranked by mean peak score (1000):
NCDN, KIAA0319L, MTRNR2L8, CNOT3, KLF14, GATAD2B, TIGD6, HMGXB3, MTRNR2L2, NAA25, GJC1, RUNX2, IL20RA, ALX3, CHN1, PABPN1, H2AZ1, MSH6, PPP1R13B, DMRT1, EML1, MAN1C1, TAL1, GJA3, DMBX1,
IL17D, S1PR1, ENTREP2, SFTPC, LGI3, CYCS, VGLL2, TLX2, BOD1L1, CHD7, C3orf70, PTGR3, RGPD2, RGPD1, GATA5, GUK1, SLC6A20, NCOA1, BAMBI, ZEB1, FOXN4, IGF2, ARIH2, NUDT4B, WRAP73,
ALDH1A2, TMOD1, TFAP2C, MAK, PMVK, ULBP1, CAST, PGPEP1, ANKS1B, VSX2, TRIM36, CFL2, BMPR1B, NPAS4, SCML4, INSM2, HOXA11, BMI1, ABCC9, RALYL, MYO10, ZBTB18, GATA2, CLVS2, FIGLA,
MGAT4A, RBFOX2, TTBK2, LUC7L2, FMC1-LUC7L2, FMC1, ZC3H12C, ZNF608, SOCS2, STXBP5L, LHX6, RELCH, PIGN, SATB2, GREM1, KIAA0319, PHF12, GTF3C3, DNAAF1, LYSMD4, SOWAHA, SUSD5, DRGX, MYO6, TNFRSF11A,
SHISA3, AMZ2, SLC25A21, SLFN11, BCL2, LRFN5, PLAGL1, DSTYK, DENND3, PBX3, PAX7, TMEM163, IHH, ZNF830, CCT6B, MARCKS, RAET1G, WDR11, PRELID3A, MRPL44, TMEM18, SIDT1, DNAL4, RNF182, PDE8A,
FRA10AC1, ATP5F1E, TRPC3, RBM20, SERTAD1, NPBWR1, SOX7, NUDT7, EYA2, DSE, PCDH17, SLC18A2, EVX1, KLHL2, KIAA1549, BAHCC1, EID2, ASTN1, RSPO2, GFI1, ENAH, HERC5, ZSCAN20, ZMPSTE24, HLX,
CLTCL1, MSRB3, OXR1, TTC3, TBX4, PIGP, CDCA7, SETMAR, MCCC2, ANKRD60, PEX3, HEY2, ADAT2, ZDHHC23, SLFN13, PARP8, NBEA, MAB21L1, IRF8, EBF1, CCNJL, CNPY1, SORCS3, FAM47E-STBD1, FAM47E,
ANKRD18B, TNFSF9, ACVR1C, SP6, HOATZ, BTG4, WDR36, MECOM, MAB21L2, NMI, STX16, SAAL1, COMMD3-BMI1, COMMD3, FBLN5, HOXB6, FANK1, CCDC110, PBX1, EML5, ISL2, IPO4, KANSL1L, FZD6, TFAP2E,
IGSF11, CRHR1, ARPP21, LBX2, LAMC1, TBX1, KBTBD6, DMTN, BNC1, GREB1L, RIPK4, MYOF, EFHD1, POPDC1, ANKRD29, RCAN3, PRDM5, TRDMT1, NKX6-2, TSGA10, RAPGEF4, CDK6, CCNA1, ZBTB46, DLC1,
NPY5R, MGARP, CDKN2A, BCO1, CHD9, ATF3, RUNX3, CCND1, PROK2, MATCAP2, PRKD3, HES7, DLGAP2, PLEKHG3, TEDC1, FLT3, SKAP2, SLC16A10, CRYBG1, BARX2, SYTL3, GAB1, CD38, BMP4, ABCC6,
MARS2, BMAL2, RBP4, HEY1, TGFA, NOL4, NRN1, UBE2L5, RGMA, KCNK2, TMEM242, PPP4R4, NFIX, NETO2, TRABD2A, ZNF536, TJP1, PROX1, P2RX2, TBC1D30, SLFN12L, NR5A2, MBIP, NFIA, VIPR2,
RRP15, SOX17, SETBP1, AKAIN1, ADA, UBE2E1, LIMS2, YAF2, ST6GALNAC2, FILIP1L, CACNB4, GNAL, CCNC, SLC35D3, FAM89A, TMEM171, MED23, GLT8D2, RFX2, MT2A, FLRT2, CNIH3, TMEM255B, MXI1, C11orf96,
STX11, FAM184A, TMEM181, MARCHF11, GRM8, SLC30A4, RCSD1, HOXC5, PCDH10, ADARB1, ZIC4, TBC1D16, PDGFRA, TMEM88, RELN, PPP1R36, GRP, EIF4E3, DST, NKX3-2, LRP2, NEK3, CD47, PPP1R14C, IKZF3,
COPS7B, SPATA9, SHH, RHOBTB3, PDLIM3, PAX6, ITGB3, ESRRB, KALRN, STK3, OSR2, NOS1, MBD6, LHFPL6, ALDH3A2, VAX1, SHISA8, NPL, METTL9, LTK, DCC, ZNF804A, GRK5, RASGRF2, TSLIG3B,
TRIM7, LRRC8C, HPSE2, DNAJC22, NUF2, NTRK3, MFAP3L, FGF5, SUPT7L, SLC4A1AP, PAH, IRAK3, GRM7, COMMD2, ULBP2, RGPD6, PRPH, LIN54, DDX1, TTC6, TFAP2D, TET2, NR2E1, KLHL14, WNT1,
SP9, RBM19, BCORL1, TBX2, GRHL3, C14orf39, BRF2, SIPA1L2, PTHLH, KCNH8, GSC, TSPAN5, GRIN2B, CHRD, GFPT2, ZIC5, SSPN, KIF17, DACH1, SNRPB, GUCY1A1, DIPK1C, CSGALNACT1, ADRA1A, HTR7,
EYA4, CAMSAP2, ATP2B1, XKR7, THBS4, CUX1, GPR12, EGR2, CDC42EP3, DMRTA2, SS18, NR3C1, FGF3, ZNF586, GNAO1, CYP24A1, ZBTB7C, ZBED3, SGCE, PRDM12, HUS1, DGKI, COLEC12, ATP11B, TAB2,
SLC40A1, AP3S2, TPPP3, NKX3-1, TMEM178A, GABRA4, CERKL, SLC6A1, CDKN2B, STXBP6, GFRA2, NGEF, SPMAP2L, PDX1, MNAT1, MDGA1, INTS12, GSTCD, VSX1, TBC1D19, SEC22B, RAMP1, CEP85L, ARHGAP20, VPS13B,
RFX6, NME1-NME2, NME1, ANKRD33B, STAC2, PERP, MTMR9, MN1, HOPX, COCH, SMG8, PRRT4, PPP2R5C, FAM227B, DTWD1, TBC1D1, SH3GL2, CHN2, RSPH3, PYGO1, MXD3, MEGF11, PLEKHM3, MITD1, IRX5,
PRKG2, PIK3R3, GSPT1, CA4, SLC7A6, SLC22A3, NEFL, ASXL3, APH1B, ZNF165, TMA16, SMIM43, MRPL3, FAM53A, EIF1, RAB11FIP3, FREM3, OBI1, NKX2-4, GSC2, ALKBH3, AFF3, ZMYND15, TMEM132E, RBM28,
PTX3, MTBP, MRPL13, DCP1A, CXCL16, COL8A1, COL12A1, RAD51AP1, MRPL16, FERRY3, WNT2, SGPP2, RTEL1, OTX1, MAGI2, OTOP3, NBPF15, ADCYAP1, UTP3, RGL1, KLF4, ARHGAP29, FFAR4, EPHA7, ZNF391,
WNT5A, TFAP2B, SLC6A5, ROCK1, EML6, CACNA1E, ANXA2R, RPS7, RAD51AP2, CPM, BHLHE41, VWC2, PDE1C, NFATC1, MIDEAS, LYST, GMNC, CD83, WNT2B, ROBO3, HOXD1, HIVEP3, DCHS1, TOP3B, TLL1,
RBL1, NKAP, MPPED2, MNT, H1-2, GALK2, FOXL1, DGKH, COPS2, ANP32B, SMG7, NUAK1, NPHS2, GABRA2, FAM43A, DPP4, CNTFR, PRORP, PPP2R3C, NT5E, CDCP1, CCDC92, NPY, GRIK3, CGGBP1,
C3orf38, SEMA6D, ITGB3BP, EFCAB7, DLX3, BDNF, WNT3A, NLGN1, ATOH8, YWHAZ, IFT56, TANC1, TACSTD2, PTH1R, PEX5L, MED12L, PGCKA1, BCL11B, GTF2H2C_2, GTF2H2C, CNTN4, ZSCAN26, SGCZ, OLIG3, IKZF1,
ELAVL2, B4GALNT2, ARHGEF7, RASEF, PPARG, NDUFS3, MT1A, MGAT4D, LIMA1, KBTBD4, ETS1, ESR1, ARX, RASGRF1, MCC, PHOX2B, OPCML, GLB1L2, EIF3F, MICU3, GRHL1, FEV, CNGA3, ADRB3, ST8SIA5,
NUBP1, MEOX2, HOXB3, CDH6, RSPO3, RIIAD1, PCOLCE2, DDAH1, BARHL2, ZC4H2, WWOX, LAMP5, KCNA2, BMPER, ADCY4, PPP1R11, KIAA1586, IRF4, FAM237B, CYP26A1, CASR, ZNF385B, SAMD11, RAET1L, TUBB6,
RFX4, PRDM8, LONRF2, HTRA1, FGF8, COMP, CDK5RAP1, NXPH2, NELL1, HTRA4, PGM5, MT1M, KREMEN1, DLX6, BRINP3, NT5C1A, HOXA3, COXFA4L3, TRIM25, TGFBR3, SV2B, KCNV1, HR, SLC9A2, SGMS2,
RBBP5, NCR3LG1, MACROH2A2, CD99, WNT10B, UNC5C, TRIB2, SPART, SERPINE2, RNF6, PTGER2, PKIB, BAG2, TMEM154, DOCK3, TAC1, NODAL, LTBP2, LRRC7, HPCAL1, GRIN3A, ARHGAP36, SLC33A1, SLC1A4, RSRC1,
FGF2, CYP27C1, CHL1, ZFPM1, WDPCP, TRH, RTN4RL1, PHACTR1, PCNT, MDH1, KCND3, GXYLT1, GRIA4, FOXI3, SULF2, SRFBP1, NUP54, GPC1, SLC7A2, RIPPLY2, NTNG1, NREP, MARCHF4, GTF2H2, CDH7,
ZMYND11, TBC1D9, MRPS18B, LTV1, CALCOCO1, TMEM196, RNH1, PTPRM, LRRC71, KCNJ12, INHBB, GXYLT2, FLNC, FHIP2B, CACNA2D3, ZBTB8A, SPIRE1, SAR1B, GADL1, FOXD4L4, ANK3, ACADL, TINF2, SATB1, RGS6,
PTGER4, PSMB5, MAPRE2, INTS5, HSF4, HOXB8, H1-3, GSDME, GLIS3, GBX2, ACVR2A, TTPA, TPD52L2, LGR5, GDF7, ZSCAN9, ZBTB16, TTI2, RTN4RL2, RASSF8, DAB2, TMEM132C, SCP2, PDE10A, PCSK1,
KCNJ5, HBM, DENND1B, ARL6IP1, ANKH, ZNFX1, TMEM222, RTTN, FSTL1, CYP26B1, CNR1, ARL1, SYPL1, SLC25A11, RNF167, NRG1, EOMES, CTNNB1, CSTF1, AURKA, ZCCHC3, SF3B6, RPS6KA5, RGS12, ITPKB,
H3C7, H2BC9, FAM228B, DGLUCY, CTXND1, TLE4, OSTM1, MFF, IKZF2, GPAT3, EVX2, EVI5, TENT5C, SRXN1, ROPN1L, RIMKLB, RAB6C, PFKFB3, NEUROD1, MRPS22, MAMLD1, HS3ST6, GRIK2, GBX1, EPB41L3,
ALOX15, USH1G, TOR1AIP1, SMCHD1, PRAC2, OTOP2, IRF9, HOXA7, H2BC10, FGF14, DUOXA1, DNAH12, CTBP2, CPPED1, CCAR2, ACSL1, SOX5, RGS7BP, RBM43, LCORL, KCNK10, ESRRG, BLVRA, UNC50, TDRD10,
SVIP, SLC30A2, SHE, PPIP5K2, MT1H, MT1G, MRPL1, MAP3K5, LIMS1, GRIA2, GPR150, GIN1, EGFLAM, DLX4, COA5, ARHGAP21, GFRA1, CMTR2, AMPH, ADAMTS5, RNF157, PLPPR5, MPHOSPH6, LNPK, KPNB1,
DPF3, COL19A1, ATP6V1C2, URB1, SNX9, MOB4, YPEL5, TBPL1, TACO1, SV2C, SCN9A, RNFT1, ESYT3, CRACDL, C18orf21, ARSJ, PNPLA8, KCNH3, FAM161B, COQ6, CH25H, CDX2, CCK, BFSP1, ABCC8,
WNT3, POM121L2, PHLPP2, LAMA4, C1orf115, ACADSB, THSD1, SOWAHB, RUBCNL, PLCE1, LRP1B, LEPR, KCNK9, CSKMT, CCBE1, C11orf98, KBTBD11, GNG11, CARD6, AMER2, PNPO, NFATC2, KCNJ6, DCAF7, CENPB,
CDKN2C, CDC25B, ODAD2, MARCHF1, H1-4, CD24, SLITRK3, REEP4, PRDM13, LAMA3, GRAMD1B, WDR72, MITF, IL15RA, EGLN3, DNAJC1, DMAP1, SLC25A48, LMX1A, KCNA4, FAM3C, EFNB1, CXCL14, CD34, ACVR1B,
MYH11, GALR2, ZBTB45, TMEM176B, E2F8, WNT6, PTPRD, HSPA12A, ATP7B, AMFR, ST8SIA4, ST8SIA2, SCUBE3, PTPN21, KCTD12, BEND7, LURAP1L, C10orf53, ABR, SHISAL2A, GLB1L3, FAM162B, COQ10B, ACTA1, ACAN,
CLEC2L, TMEM38B, NFIB, UBB, RORB, PITX2, HOXA9, SCARF2, PARD3, CMBL, CGAS, ECEL1, CDK5R2, PRADC1, CCT7, CRMP1, RNF2, PTPRT, DIRAS3, DYSF, ARAP2, DCBLD1, PLXNA4, LOX, NR5A1

Factor: CBX2 (chromobox 2)
